Organism: Escherichia coli K-12
Source: Gene Ontology annotations
Aspect: molecular function
Evidence codes: IEA electronic annotation

Genes annotated directly (1):
- nfo (endonuclease IV): enables, IEA

GO term: deoxyribonuclease IV (phage-T4-induced) activity
Catalysis of the endonucleolytic cleavage to 5'-phosphooligonucleotide end-products.
Identifier: GO:0008833
Parent terms: is a DNA endonuclease activity, producing 5'-phosphomonoesters
